# NONMMUG008165

Organism: Mus musculus
Source: miEAA, NPInter mature

microRNAs (16):
- mmu-miR-497a-5p
- mmu-miR-15a-5p
- mmu-miR-299a-5p
- mmu-miR-6419
- mmu-miR-6353
- mmu-miR-15b-5p
- mmu-miR-7a-5p
- mmu-miR-6921-5p
- mmu-miR-503-5p
- mmu-miR-16-5p
- mmu-miR-1907
- mmu-miR-423-3p
- mmu-miR-6342
- mmu-miR-7b-5p
- mmu-miR-195a-5p
- mmu-miR-322-5p
